Organism: Rattus norvegicus
Source: Alliance of Genome Resources disease annotations
Evidence codes: IEA electronic annotation

Associated genes (1):
- Gba1 (glucosylceramidase beta 1): implicated via orthology, IEA based on GBA1 (Hsa)

Disease: Gaucher's disease type IIIC
A Gaucher's disease type III characterized by additional presence of cardiovascular calcifications that has material basis in homozygosity for an asp409-to-his (D409H) mutation in the GBA1 gene on chromosome 1q22.
Identifier: DOID:0112250
Synonyms: cardiovascular Gaucher disease; Gaucher disease-ophthalmoplegia-cardiovascular calcification syndrome; Gaucher disease type 3C; Gaucher disease type IIIc; Gaucher-like disease; GD3C
Parent terms: is a Gaucher's disease type III
